# Iron Metabolism Disorders

Organism: Homo sapiens
Source: DisGeNET, curated associations
Class: Disease or Syndrome

Associated genes (5):
- CP (ceruloplasmin): score 0.53; CTD; 1 papers
- FTL (ferritin light chain): score 0.30; CTD; 1 papers
- HMOX1 (heme oxygenase 1): score 0.30; CTD; 1 papers
- TFRC (transferrin receptor): score 0.30; CTD; 2 papers
- MON1A (MON1 vesicular trafficking associated A): score 0.30; CTD; 1 papers

UMLS: C0012715
